microRNA set: SLC35A2
Species: Homo sapiens
Database: miEAA, miRTarBase mature

microRNAs (11):
- hsa-miR-124-3p
- hsa-miR-222-3p
- hsa-miR-3657
- hsa-miR-4669
- hsa-miR-4780
- hsa-miR-581
- hsa-miR-592
- hsa-miR-623
- hsa-miR-6780b-3p
- hsa-miR-6865-3p
- hsa-miR-6887-3p
